Organism: Homo sapiens
Source: Harmonizome dataset HMDB Metabolites of Enzymes
Set type: metabolite
Association: protein-metabolite associations by manual literature curation
Measurement: association by literature curation

Genes (34):
APOA1, APOA4, APOA5, APOB, APOC3, APOE, CD36, CEL, CES1, CETP, CPT1A, CPT1B, CPT2, DGAT1, DGAT2, LIPA, LIPC, LIPE, LIPF, LIPG, LPL, MGLL, MOGAT1, MOGAT2, MOGAT3,
MTTP, P4HB, PLB1, PNLIP, PNLIPRP1, PNLIPRP2, PNPLA3, PNPLA4, SLC27A1

Set: TG(18:4(6Z,9Z,12Z,15Z)/20:2n6/22:5(7Z,10Z,13Z,16Z,19Z))
Link: http://www.hmdb.ca/metabolites/HMDB55462
